Organism: Mus musculus (genes given as human orthologs)
Source: Harmonizome dataset JASPAR Predicted Mouse Transcription Factor Targets 2025
Set type: transcription factor
Association: target gene-transcription factor associations predicted using known transcription factor binding site motifs
Measurement: association by computational motif search

Genes (2500):
SYCP3, SPIN2B, PRAMEF7, VN1R5, ZNF34, PRL, OR5P2, ALYREF, OR8K3, OR5B3, OR4C15, DEFA6, OR4A16, CLDN34, KLK1, OR2AG2, SPOP, TAS2R14, FBXW12, IFNA7, SULT2A1, MRGPRX1, OR5H15, SSX4B, CD300LF,
ZNF429, PCDHB5, RBMY1D, OR8G5, EIF1AY, GBP6, OR8H3, SERPINA3, KRTAP4-5, MAGEA10, CYP3A5, SLCO1A2, OR4C6, MSANTD5, TRIM5, FPR2, RDH16, KLRC1, OR4B1, LY6S, HSD3B1, POTEA, CSTA, GZMB, PRSS2,
CYP4F12, TAAR8, CD200R1, OR4X2, LOC107987479, SERPINB9, ZNF845, OR4C46, OR14C36, UGT1A7, OR5AC2, KRTAP4-3, OR1N1, SLC22A9, OR2T5, OR2H1, CLEC2D, OR7E24, OR10A3, BCL2A1, OR10AG1, OR5D14, FAM9B, NLRP4, SERPINB6,
ZNF724, ADAM20, GSDMC, AADACL4, OR5AN1, S100A9, SERPINB3, KRTAP10-11, MNDA, OR14A2, ADH7, OR10X1, CHIA, H4C15, H2BC13, ERCC5, CES1, TAS2R10, CD300C, SRP54, OR7A17, C4A, SLC60A2, GSTM1, OAS1,
OR6C6, OR52A5, HSPE1, OR10G9, OR4C11, OR2T7, APOL3, ACOT1, OR4K15, OR6C76, CYCS, IL17F, PIR, CCDC70, ANTXRL, NAT8, CCL8, OR10A2, OR5W2, PCDHA9, SPINK9, OR5T2, RETNLB, IFIT1B, PRDX5,
TFPI2, OR51F1, DUSP28, BHMT, GLYAT, HAVCR1, OR9I1, NXF2, CNGB3, TAS2R13, PHF11, SAP30BP, AMTN, RNASE3, OR7G2, PRR23B, UNC93A, CHAMP1, CRISP2, NME7, OR52N2, NLRP1, KRTAP4-1, OR5K3, OR9K2,
OR4F17, ZNF775, OR5D3, AKR1B10, TMIGD1, SEMG2, SLC9A7, FLT4, OR5K4, MRPL51, CD101, OR10AD1, OR8K5, CD209, TMEM45A, REG1B, OR5L1, GFRAL, ABCC2, OR10Q1, H2AL3, PCDHB4, IL22, GPRC6A, PSMC4,
PALLD, H2AB2, SPATA31F1, MAGEB6, SMUG1, EIF2S2, DMBT1, TM9SF4, DCAF17, CARD11, RNF7, DENND2D, OR52R1, AGBL3, ZNF892, ARPC1B, XIAP, CCDC172, DEFB132, NELFE, SKIC2, TTR, ZNF233, OR2AJ1, CXCR6,
IL21, CRACD, BAG3, RPLP1, SERPINB1, RECQL5, ATL3, PFKFB2, SPAM1, OMD, TAGLN2, DDI2, GCA, OR5P3, OR51B6, ADCY8, PCDHGA5, XCL1, OR52E4, MED11, RCAN2, NCAPD2, UBE2V2, PNKD, TEX47,
DYTN, HMGN5, TLR3, PTPRC, IL2RA, UGT2A1, PPP4R3C, ST7L, BRIP1, AFM, KLK6, SPATC1, KCNH8, KHDC1L, OR7G1, CTNND1, ZNF174, OR2AK2, VN1R4, EBPL, OR8D4, WASH8P, MRPL16, TMEM209, TTC13,
CD36, GPR52, CBR1, ISOC2, OR56A4, ECI2, SPINT4, POMGNT1, SLC38A1, MED12, OR11H7, TINAGL1, PCNX4, TP63, PDHX, OR2L13, TRIM6-TRIM34, ABCB1, ORM2, RGS18, TERF1, OR7D4, CFHR1, FMR1NB, RAB34,
SGPP2, BBOF1, TLR6, NECAP1, APMAP, NFKBIL1, OBP2B, MUSK, PARD6G, TEX11, ENKUR, PSMD2, DPPA2, SLC2A2, CDC14A, PPP1R3A, CD274, OR4D10, MAT2B, OR5D18, PPEF1, PIP4P2, TMEM92, STYK1, TASL,
CLEC6A, ACTR6, CD53, ERRFI1, OR7G3, SLCO1B1, OR4C45, TEX28, CLSPN, DTNA, CLCA4, TYW2, ZNF566, MS4A6A, CYP4F2, IPCEF1, ENAM, PRR11, OR5K2, SNRPD2, CT45A10, CYP4F8, SLC23A1, ACSM1, ACMSD,
SLC30A4, DEPDC1, GRIPAP1, SUPT16H, SNN, MOCOS, OR4E1, STAP1, OR8B3, M6PR, IDI2, NSG2, TMPRSS11D, DEPDC7, CAPZA1, TECR, FER1L5, MSS51, OR52N4, UGT3A2, BSX, OOSP1, RNF138, ENTHD1, HNRNPF,
OR4K2, CTLA4, SLC25A14, GAL3ST3, TRUB1, ADGRF4, ZNF780A, OR6S1, MTURN, PRR19, OR5AL1, ERVFRD-1, NDUFB9, TATDN1, RNF113A, ATAT1, MRPS35, ZFAT, YES1, DHRS7, CLPS, PREX2, FDFT1, PSEN2, OR2W3,
LSMEM1, TTI2, GIPR, SFSWAP, RCAN1, ARHGAP36, TMBIM1, ATG13, SLC25A2, ASZ1, LPA, SSMEM1, TECTA, MMP27, OR51I2, SLC6A11, NUSAP1, CARMIL2, PPP1R2B, FRAT1, PCDHGA10, MSTN, RAD54L, OR6C1, OR2Y1,
DNAH7, ALDH1A1, KIF24, COLQ, ZIC3, GIN1, CCR1, SLC17A2, ANKRD1, LOC112694756, RTKN, TNFRSF10D, NCKAP5, CRISP1, CYP2A7, OR10W1, REEP1, FAM32A, LRTM3, PRIM1, NMNAT2, MAGOHB, ATP6V1G3, GRIA2, EMC3,
FANCD2, OR4F29, PKMYT1, PMP22, NPHS2, COLEC10, A1CF, OR2AP1, CCDC91, ROS1, OR9G4, OR9G9, ZNF582, OLFML2B, CHGA, TFB1M, OR2A14, IQUB, SHROOM4, OR5M9, C1S, ZNF462, TARS2, ODF1, POLRMT,
OR51B4, MYLK, OR6C70, ZNF579, OR4F15, ACR, DYNC2I1, DNAJC5G, KIF4B, GANC, AKR1A1, M1AP, MLH3, SIRPB1, VTA1, OR10G2, TFEC, SLAIN2, GATA1, HOXB3, PMEL, FLII, COX5A, COQ4, AARS2,
UBIAD1, ZNF721, GBP4, HRNR, PLGRKT, TGDS, PCDHA4, TKTL2, OR10H2, KMO, TRIM16, USP9Y, ECM2, FMO4, TMEM64, PI4K2B, TLCD4, CENPE, RPL22L1, BCO1, CCDC179, STC1, ELK4, TOR1AIP2, TFEB,
MED7, ZNF358, CATIP, PIK3C2G, PON3, MRPL42, NUP160, ABCB11, PHOSPHO2, CFAP210, BBS12, SLC5A12, LRIF1, PTPRQ, LDB2, SERPINE3, MPP3, NUDT16, OR5M11, CEACAM21, CMTM2, TMEM178A, UXT, TMCO2, LRRC49,
NIPSNAP3A, ZNF713, LDLRAD2, L3MBTL4, PDE1C, PHB2, EMG1, RBBP6, DPY19L1, GADL1, OR51G1, AGTR2, CYP27B1, TEX13D, SPDL1, OR5B12, FOXN3, TEC, MOV10L1, GRM1, OR52E6, EPHA7, STK24, OGFRL1, ATG14,
HOOK3, NNMT, TACR1, MTIF2, MAPK8, ATP13A4, NTMT2, SEC24C, SELENOS, CES3, TCL1B, POGLUT2, KRTAP13-3, BUB1B-PAK6, NR0B1, RFTN2, TIE1, FUNDC2, CSMD3, SND1, RPGR, SOAT1, LRRC3B, MMP1, DIABLO,
SEL1L, SSR2, FANCC, TAF1B, MAP2K6, HDAC9, CCDC97, OR1J1, ZFP42, ANKFN1, FAIM, PTPRK, CNTLN, MS4A13, CERS6, ZNF212, EIF2AK2, TNFRSF14, CHRNA9, OR10H3, DSCAM, SP8, ADORA2A, MYOT, UTS2B,
C1QBP, MORC2, OR5V1, CLDN10, SOX6, ZMYND15, JARID2, FAM170B, FHL2, OR2W1, UGT1A6, SCGB2A1, BCL11B, COX7A2L, GPR141, THOC2, FDCSP, TRHR, OR3A1, CD8A, TACR3, TMPRSS11F, POT1, RXFP2, CHRNB1,
NXT2, SKA2, POU1F1, BDKRB1, EIF3J, ADGRA2, OR5A1, TRMU, RPL15, PEX7, DHX40, LY86, SLC35E2B, OPN5, ATP5ME, INTS14, OR1M1, HTR3B, TNMD, PDZD2, PRRX2, UNC50, COA5, TLR5, MS4A3,
SETSIP, UBE2A, NDUFAB1, PICK1, ANKRD37, MDN1, RNF141, NDUFA1, DPEP2, KNG1, PLPPR2, NANOS2, FGG, OR5A2, ST8SIA3, PABPC3, FABP9, NUDT2, GNRHR, FGD3, IGFBP2, AKAP4, TTC39B, MARCHF8, KLHL34,
CHL1, SERPINB5, TXNDC8, FAM13C, LTV1, PDP2, ABCD3, SLC11A1, RNF26, SPATA4, CNOT6L, ACY3, GRB10, GYPC, LMTK2, OIP5, TMEM171, DPEP3, POLR1F, SERPINA9, ABI3BP, SRGN, SEPTIN14, HNRNPC, ELOVL3,
RPL5, PEX19, FBXO43, SCN2B, PKD2L2, RGS1, OR56A3, TANK, NXF1, FRMPD4, SLC5A7, BPNT1, DLK1, FAM169A, SPPL2A, KLHL38, LUZP1, CXADR, MGST1, WDR20, OR4C16, CDH19, PTGER3, OR2T1, FUT1,
OR4X1, ECT2, MID1IP1, SYNE3, APH1B, RNASE12, RIC3, NLRP9, TOMM70, MPZ, VPS41, TPRG1, SPATA31D4, ALG9, CUL1, HAO1, NFATC4, CLEC4C, INPP5K, IFT70B, TAOK3, BTN3A1, SAMD15, HERC1, HAT1,
BARD1, TYR, LMNB1, MMP12, ATP1A4, LHFPL6, WEE2, RIOK2, MAD1L1, ABHD2, ADGRG7, OR5D16, RBM41, RPS27A, MAP3K7, BIRC3, TMEM126A, OR5BS1, KLRK1, CDC34, CFAP300, CCDC178, POLDIP2, VMA12, BCL2,
PCDHA3, COPS2, ATG4A, SBK2, NUDT4, TAS2R16, HORMAD1, SYCE2, CATSPERB, TNFRSF9, PARK7, OR51A7, UBE4A, AHCTF1, ADAM21, MOXD1, MRPL4, ENTPD5, WARS2, PAM16, THOC7, TYMS, FAF2, RRH, HSD17B14,
OR9A2, FRZB, BBS4, POU2F3, DHDDS, STAT5A, RBSN, FYN, PDIA3, CATSPER2, ESR2, H1-2, LEPROT, CASP12, ACTR5, NOL6, CRIPTO3, PIP4K2C, SLC22A8, C5AR1, CHRNB3, DDX59, LRGUK, HIVEP1, CD86,
EVX1, PPP1R14B, SPRR3, PTTG1, PDE6B, METTL8, PLA2G4C, NMBR, QRFPR, SPINK5, TIPE2, HACD4, FBN2, RPS16, JPH4, TMEM87A, MAPK1IP1L, IL23R, MIPEP, OR13G1, RFWD3, USP39, TMEM140, OR2I1, EXT2,
CYP8B1, DSEL, CUZD1, SLCO6A1, MCL1, SPMIP4, OR8I2, TTC9C, DEGS2, GPD2, RPAP2, OPCML, SH2D4A, DBT, SERPINA1, GBP5, MTF2, PKIB, KLHL12, VDAC3, CCL3, RPS7, PTX3, AGPAT3, OR6K6,
PARD3, AK9, HRC, ANXA3, GP5, GRHL2, RPUSD2, TOMM7, MOGAT1, METTL21C, MPEG1, TAS2R46, RRP1B, TLR1, RHBDD2, OR6A2, RBBP7, AKT2, POU6F2, NOL12, PCNA, POGLUT1, CCDC66, DTYMK, SPAG1,
ASTE1, NEK11, STK17B, MRPL35, OPALIN, OAZ3, ANG, KIAA2013, SLC38A11, PSMB11, BRDT, AKNAD1, PIGC, CFAP299, RUNDC3A, TCP11X1, POLR1E, OGT, SCGB3A1, MBLAC1, SPATA45, KCTD18, EFEMP2, DUS4L, COG5,
OR4D2, CREB1, ASCL4, GEMIN8, THNSL1, XKRX, PALMD, ACSM3, SCOC, ATP6V1F, ZNF711, RBM12B, IVNS1ABP, FKBP3, TRIM43B, PRNP, CCDC148, CMKLR2, NAPSA, STRA8, NDUFB1, OR5AS1, NUDT15, MCTP1, DEFB4B,
TSPYL4, NPPC, LARS1, HNRNPUL2, GMFB, TSPAN10, RPGRIP1, TRIQK, E4F1, YPEL1, MBD4, RFX2, MAP6, RBM28, ITGBL1, TMX3, KPRP, MVP, ACTR8, FASTKD1, RFX6, CETN1, SLC10A5, CHCHD6, PWWP3B,
MSH4, SYNE2, ARFGAP1, CFAP52, OR4A15, RAB3B, TMEM126B, ASCL3, PLA2G4A, TSG101, SFMBT2, CBX7, SRCAP, THOC5, HEPHL1, POC5, SYSRN, CMBL, IDO2, CNOT9, MIB1, MRPL17, IL20, AGMO, GEMIN2,
IKZF2, VWA3B, PPP1R15B, MRRF, RBM18, MTO1, OTOA, LCT, NEK2, USP45, ZFAND1, MYO18B, CES4A, ZPLD1, TXN2, MSRA, CEP120, EIF4EBP3, ARHGAP9, ATAD5, GRID2, GATB, CDKN3, CALHM5, FLT3LG,
SLC12A1, GFY, NDP, CAPSL, RPS15, UBXN2B, PCDHGB5, SUB1, NUPR1, HEMK2, ZKSCAN4, GNG5B, CCER1, KISS1, FABP6, EVI5, RBM8A, NAMPT, SNX1, CIAO2A, ACSM4, SOD1, OR10C1, NXF3, ELOVL6,
KRT34, JPH2, PLA2G1B, RRAD, TTC21B, PIBF1, OR13C8, CDH13, SCD, OR2A12, DCAF1, HOMER1, GAPT, OR1Q1, CLEC5A, SLC26A7, TSC22D4, ABCA6, MINAR2, EIF3H, CPA5, PHF5A, KIAA0408, CIAO1, TMEM127,
NLRP3, STOML1, ZNF12, GPNMB, OR10S1, COL15A1, SLFN12L, CELA3A, RIMBP2, CHPF2, HAPLN2, NFKBIZ, COX7B2, RAD51AP2, CLEC4A, IL1A, PRPF6, KDELR1, AVL9, CEP15, FARSA, PCDHA2, ZBTB43, IL1B, ALX4,
TUT7, TAS2R39, ARL2BP, GRIN2D, CDCP2, CIDEC, MON1A, FBXW10, FGL1, GLRX, ATXN2, TBC1D8B, SPDYE21, POSTN, CATSPERE, DDC, EIF4ENIF1, RNFT1, SCO1, ADPRM, MUC13, SWT1, TRMT1L, WDR17, BMP5,
BRMS1L, SCTR, SNX6, RAD18, CHCHD1, MMP9, PHYHIPL, GPLD1, CSRNP3, MEFV, KNL1, RUSC2, ART5, BATF, RDH14, ZSCAN18, NKIRAS1, CSRP1, OR2D3, IL3, BBS5, CCDC22, OR52P1, UBD, RASSF1,
ASPA, KRT33A, PTCH2, ASAH2, AOAH, TMEM17, TNIP1, MYZAP, SPINK1, LILRB5, TBX22, PGAP1, HSPD1, FZR1, TCTN3, SUPT5H, PAX1, TSNAX-DT, QPCTL, RTKN2, MARS1, OCM, STK26, SNX4, KCNAB1,
CYTH4, FXR2, PCYT2, HUS1B, TAF1A, ZNF800, OR6X1, H2BC14, PAX4, LPAR6, PSMA6, CBLL1, ISCA1, BLOC1S2, BEX4, TMPRSS7, CHIT1, PPA2, CPB1, INTU, SYNRG, CMC4, CXCR5, POLR3E, OXNAD1,
ZNF475, DPH2, DUSP19, IFIT3, PSME1, ADORA3, TMIGD3, OR8D1, LSG1, TMPPE, GLB1, COA6, DEFB110, DUSP12, TTPAL, FXR1, YPEL2, MBOAT7, STARD6, JKAMP, MYH13, TRIP10, SOHLH1, KAT6B, MTUS1,
TAAR2, SFT2D1, SLC26A3, CNPPD1, RETREG2, ARAP2, TM9SF3, MTTP, PMPCB, CALHM6, ISCU, SART3, LRRC69, NT5C1B-RDH14, PSMD10, CDK5RAP1, CEP72, NLRP12, TRAF5, SACK1D, TPCN2, ZKSCAN8, SUN3, PFDN1, MFSD12,
PCDHGA1, SLC39A3, EFCC1, TRAPPC12, SEMA3E, RAB22A, SMAD2, GRB14, DNAAF6, FIBP, STK11IP, RBMXL1, DNMT3B, CDC37, UGT2A2, CLDN17, MAD2L1BP, PPIB, MCMDC2, CNOT10, COPS3, ARID1A, MELK, INTS2, CDK2AP1,
PTGER2, MUC20, ENTPD1, TRIM21, G6PC1, CPQ, CLEC18C, AMZ2, PAICS, N4BP2, KRTAP1-4, C5, SSC4D, CD320, RPL23, KRT6C, TPD52L2, ZSCAN10, PTGES2, HAGH, CXCL3, SLC10A3, RPEL1, TMEM141, RNF133,
NDFIP1, ACP4, MRPS25, STK16, GLB1L, ASXL1, SLCO1C1, SLC6A4, ISX, HDHD2, INAFM2, TMPRSS11E, GLT8D1, FRY, DTX2, MALL, HPGD, TMT1A, LIN9, FAM133B, MYOF, GUSB, RARS1, GTF3C6, UQCC1,
CCDC89, PPP2R5B, RBMXL3, ADCY10, C8A, CTSS, IL15RA, CLEC10A, SERPINA7, OR2D2, H2AC4, MSRB2, POU5F2, IMMT, CHAC2, SNTN, GPR87, POLN, IL33, CDK16, ACOT9, CLEC4E, TSLP, PCDHGC3, OR9Q2,
EQTN, PPP1R3B, PPIP5K2, ACYP2, PLSCR1, OTUD7A, PXMP4, PACRGL, GTF3C3, KDM8, GPR3, FERD3L, PIPOX, LBX2, MIER3, GCNT3, CRNN, DPPA3, ZNF692, TBCA, OR2AT4, CWC22, SC5D, MYO9A, SENP8,
NSRP1, ITGA1, ART4, MAPK1, SGK3, ARHGAP30, ANPEP, EXOSC10, MDFIC, ALPK2, GORAB, RAB33B, TIMM9, RGS3, FTMT, TGIF2LY, ARHGEF2, OR6F1, ANAPC1, CREB3L2, AP5M1, ELL2, SLC28A2, NAXD, MPLKIP,
FAM177A1, PCDHB6, CCDC62, PHEX, PLA1A, ZNF266, SELENOK, CDC45, OSR2, CPNE4, TMEM120B, OR5F1, SKA1, FOSL1, TMED4, GPR174, UNKL, OR8A1, KLF9, ANAPC15, CLDN4, FOXJ3, DIRAS2, P2RX1, CHRNA2,
OR4A47, COMMD2, BECN2, TEKT1, FCER2, SMYD4, POLR1A, GUCY2F, FTL, PDE6H, F11R, KCTD19, LRRC36, RBX1, NLGN3, EHF, RPL35, SPNS3, SLC22A14, CCR3, DCAF11, OR6C65, TNRC6A, PSMA7, PLXNA2,
PKHD1, SMC4, TCEA1, RPAP1, DUSP18, PMS1, ORMDL1, FUCA1, ALKBH7, LTF, KBTBD7, FGF12, AFDN, AGPAT4, PIGF, RGS20, SPCS3, GATAD2B, TNFSF4, SLC14A2, ZNF281, GAPVD1, GPT2, PPP1R3C, SNAP25,
SCML4, ITGA2B, FOSB, MPG, TTC14, IGFN1, LRRC39, SACK1A, MYH14, NKIRAS2, ACTR10, KCTD20, COX6B1, CLEC1B, DNMT3A, ECHDC1, CXXC1, RNGTT, FXYD2, HOXA10, CCNJL, CIDEB, H2AP, TTC8, FMNL2,
MATCAP2, DNAH6, CCDC81, CD4, CKAP5, ENTPD4, RNF128, DTHD1, OR52E5, KLRB1, DUS3L, SNRNP35, TFB2M, KDELR2, TRABD, RBM33-DT, RFXANK, MTRES1, TBC1D22B, TMEM217B, DCUN1D1, GDNF, AQP4, SERINC5, TRPM2,
CLDN6, POLR3H, ITK, UGGT1, CIMAP3, COX16, OR5T3, CD6, OGDHL, REG1A, RAB6A, NPVF, DRD3, B3GLCT, TMEM35A, SPCS1, OR10J5, BMP3, ATP6V1H, HUS1, LNX2, TM2D3, ANO1, TSGA13, GSTK1,
HARBI1, CIMAP1A, MANBAL, MMP25, ENO1, SLC38A5, PMAIP1, B3GNT3, DNAJB4, LIPN, CFAP68, ABCB4, CLHC1, PIRT, CBLN2, UIMC1, NADSYN1, DDR2, CA3, NEURL1, ETFA, PCP4, H1-6, SUCLG1, LSM6,
TUBB2B, CABP4, UROD, EIF4A3, GLMN, STEEP1, HOPX, LGALS8, PLA2G4E, AGA, CCDC57, FAM53A, MCTP2, LAPTM4A, CD59, STRADB, DHCR7, STX19, ACAD10, SMPX, BCL2L13, NUDT1, MTERF2, MX1, ZFAND2A,
CYP39A1, MRPL1, ARHGEF7, OR52J3, SPOCK3, TAF4B, GJC3, ALDH3A1, ERH, DNAJC5, RASL12, A1BG, NFRKB, PCDHGA3, OR2A1, EPYC, TP53RK, RIPK2, KDM4C, ZNF606, MTLN, DCLRE1A, NHLRC2, POLR1B, TES,
WDR83, ZNF143, SYP, OXCT1, UPF3A, DRC10, DDX55, ECI1, CCL21, RALB, CENPK, CDC50A, TIMP4, KCNK2, NUP58, FIGN, GIMAP5, TKTL1, SPINK13, REPIN1, ARHGEF11, EXOC6, BNIP3L, CHMP7, CENPP,
HTR1A, KCNU1, OR11H4, OOSP2, TCF7, OVCA2, RYR1, AUH, PPP3R2, SLC22A6, TTC4, B3GNT7, CCT8, MAGT1, SENP2, ZNF532, STMN2, HABP4, UFSP2, GLRA3, B3GALNT2, LPIN2, EBAG9, PYCR2, ABCF1,
SEC31B, DRD4, SERPINB2, SYCP2, PRSS37, PRKD2, CKMT1B, CDK14, MEGF6, KAT2B, MREG, PYCR3, PIK3CG, DOCK8, TMUB2, ATP6V0A1, ABCD4, RLIG1, RBM34, TCAIM, CRYBA1, DTX3L, PARP9, PIMREG, KRT39,
FAM209B, DSPP, NPY2R, SNRNP70, EIF1AX, RNF17, CFAP144, EFCAB7, FCMR, UBR2, APOBEC4, BMF, SMIM30, RBIS, PCDHB9, CACYBP, HBA2, ELOF1, SPHKAP, GPAT4, TPX2, RGS4, ZDHHC20, RPL23A, SYS1,
CACNA1D, RNF148, AZIN2, ZCWPW2, SUPT4H1, RRS1, PPP2R5A, DAB2, LIN37, VWA5A, OR56B1, PPP2R2D, ECHDC2, TBC1D13, MXD1, TCP10L, COX8A, CA1, SDHAF4, MBD3L5, RSPO4, WDR75, PPRC1, SMNDC1, MTRF1L,
OR2C1, KIAA2012, GLDC, SCARB2, DDX56, SNRPB2, NBDY, TMEM160, TEFM, EIF3D, OR8G3, LMF1, MOB2, TMED7, OR2L8, KYNU, PP2D1, RRM1, AGER, RPS6KB1, OR2A25, OR4C3, HEATR3, UTP6, PRR27,
ESCO2, COIL, AK1, ACADS, R3HCC1, ASB9, NKAIN1, TRMT10A, MAMLD1, IFT122, MRPS11, OR8B8, UBE2D3, ZNF397, GPSM3, KLHL24, AZGP1, AIF1, MAPK8IP3, RNF8, GPX3, YTHDF3, ACTL6A, TMUB1, REP15,
POPDC2, GPR151, IFIT2, MTPAP, MARCHF1, RETN, TNFRSF11A, ACSS3, GNG11, OR1A2, IPO13, WIF1, CHMP6, PECR, TMEM169, RAB29, RNF182, ARHGEF5, ANGPTL3, AP3S2, SLC4A5, OR6N2, OTUD5, RNF227, SLITRK6,
TRMT10B, NFYC, CCL27, ARL6, SPOCK2, SLC6A20, B3GALNT1, LRRC46, MRPL38, GEMIN5, SREBF1, ASIC4, CTSW, MAP3K2, BCR, SLC28A1, ALDOB, NFKBID, KIAA1191, CSAD, FANCI, ADM2, METTL24, MEDAG, SLC22A5,
SCGB3A2, SMOC2, LY6L, BOLA1, HLA-DMB, STXBP3, ORAI2, UBOX5, FASTKD5, SLC15A5, ADAT2, ZNF827, PRSS36, DYNLT1, NOL7, ZNF618, TCEANC, CXCL16, ERC2, VMA21, ARL8B, ZBP1, FGF10, PSD3, PTGIR,
MUC17, SETBP1, WDFY3, ASB4, SOX30, TMEM217, TAGAP, TNNC2, TK1, GPCPD1, TPR, ODR4, LURAP1, TPM1, NAIF1, RFT1, MAGIX, JAG1, NFILZ, BAIAP2L1, RFC4, FAM199X, LONRF3, TM7SF2, GLIPR1L2,
EFTUD2, MED6, DAND5, GADD45GIP1, LETM2, AARS1, ZNF345, AP4S1, CEP44, FBXO8, RAD50, FRMPD2, COL23A1, TMEM50B, LPP, OR8K1, FFAR4, IQCK, XRCC3, OTUD6B, TRDN, FGF9, TIFAB, AASDHPPT, EPCIP,
KSR1, SUSD4, RAB17, PPA1, PDE1A, DDX49, COPE, GABRR2, UTP3, ADAM29, HES6, TSHB, KRTAP27-1, SOD3, TBC1D10A, OR2F2, PLG, TNFSF13, SPATA17, DOK7, CAPN7, PCDHGB1, OGFOD2, PCDHB16, STX17,
DCK, CCDC61, ZNF558, MBD3L1, ZC3H15, SERTAD1, OLR1, ZFYVE1, AADACL3, GCH1, MAP3K15, VWA2, CAVIN2, ITIH4, ALKAL2, NMRAL1, OTOP2, GJA5, PKN1, TMED6, BRIX1, TBX19, RBM3, HMOX1, DEPDC1B,
HADH, BBS2, PRPS1L1, ACVRL1, NKX6-3, TIMM22, COLEC12, SLC35B3, IER3IP1, MSX2, FGD2, AKAP14, DKC1, HSPA9, VPS51, JPT2, RWDD3, TGFB3, NHLRC3, TRAF6, LAMP5, MIA, KLHL14, CLIP4, PDCD6,
PHACTR1, CDC6, TSPAN8, SPAG6, CCDC25, MLKL, ZNF628, ZNF652, ITGA8, LRRTM4, KRTAP3-3, PRIM2, RSRP1, FANCL, IL24, CHST14, UTP25, RAPGEF6, DFFA, CLEC4M, ANKRD31, FBXO47, ITPR1, PIM2, CMTM6,
EEF1AKMT2, GALP, ACD, ZNF446, CACNA1A, SH3BGRL, H2BC15, SLC9A9, ATP6V1E1, ZNF605, PLP1, GTF2F2, SPATA22, PCDHA6, CDKL5, GTF2E2, RASIP1, ACTBL2, MPC1L, RASL10B, DOP1A, CBL, SPTLC3, MKNK2, PCDHB14,
GDAP1, CCDC14, BAHCC1, TPST1, SFXN4, IGIP, DYNLRB2, TMEM62, APLF, ASB11, ACBD5, CD5L, DCAF12, TMCO6, SERPINB12, EIF3I, TMEM234, DIPK1C, FPGT-TNNI3K, MINDY4B, KRTAP4-12, KIR2DL4, NFE2L3, SYTL4, TMPO,
PTPRM, AKAP9, ITPRID1, GJA8, OSGIN2, PIWIL1, FAM237B, SMARCA4, CRKL, TRAF3IP3, ZNF451, TNRC6C, DGKE, TMEM125, OR13H1, F8, TMEM35B, CNTNAP2, MIPOL1, TTI1, RPRD1B, OTOP3, NCAPG, SAMD10, POU2AF2,
FER, TMCO1, RNF111, SPATA6, ETS1, ITLN1, ATP2C2, FAM156A, CFAP206, POU2AF1, MLXIPL, GDPD1, SPRR4, HDGFL2, GPR143, RSBN1, ACBD3, SH2B2, SSR1, UBE2E1, RNASEH2B, HSD17B13, SLC39A10, JADE3, TAF9,
EMB, GRHPR, NWD1, BAAT, ALKBH5, KLF8, ACTR3B, LGALS4, WDR18, TLR2, DNAAF3, KRCC1, SAXO5, SAP130, PCDHGB7, BGLAP, CPZ, NFKB2, TMEM18, DPYS, FMR1, TMEM138, KLHL31, RPS13, SPMIP7,
FHL5, ICA1, CIB4, RBM43, SCAND3, NPRL3, PSMB2, KCNA1, TIRAP, SLC2A1, IAPP, ZNF395, TIMM10B, TTF1, OR4Q3, LMAN1L, TSSC4, MSX1, PYROXD2, TNFRSF25, SLC39A1, DGKA, RPN1, MYOCD, PLEKHS1,
CALB1, CYSLTR1, SNRPE, TAF7, PTPRZ1, HSF5, CCN6, PPP2R3C, TDRD7, CUL7, TRAM1L1, RAG2, TSPYL1, ZFP30, ADAMTS4, TFCP2L1, FAM161A, DHX8, IL7R, FOXQ1, CFAP54, ELMOD3, RETSAT, GPR180, NLRC5,
PIGB, TAAR1, MMP3, CDHR3, TMEM106B, MCOLN3, RNF32, ENGASE, THADA, VPS50, PSMB7, IL9R, TEX10, HES2, FGD5, TFRC, NR3C2, RSL1D1, SMIM26, SSBP3, IL25, LDHB, UMODL1, ABCC9, CCDC78,
PRSS58, RIMOC1, ZNF226, MOG, TP53I11, SGIP1, MOAP1, LYSET, PNPLA8, GAPDH, MAP2K1, TMEM183A, SPNS1, DEFB116, CSRP2, MTMR2, AMPD3, IZUMO4, MOB3A, VASP, DIS3, SRP14, KRT25, LIX1L, CYP19A1,
MAPK10, COX11, STXBP4, ACBD6, FKBP14, GALK1, ZNF384, TAF8, MYO10, LIPF, SLC46A3, FNBP4, CSDE1, MMP14, NANOS1, LRIT3, NLE1, TENT5D, GABARAPL1, FGD4, VPS37C, COL28A1, IRAG1, ZFP14, BOK,
ZNF511, ASXL3, TUBA3C, PFAS, MYH15, POLK, MLYCD, TRAPPC6B, USP33, RTL9, SLC10A2, ATP8A2, CYP2J2, CENPA, KNSTRN, TREML1, TRPM3, IRF4, CCN3, MRPS10, PWWP3A, FITM2, XDH, IL5, MZF1,
NR1I3, NUP155, PKP4, KLHL32, OR9H1, FOXG1, ZNG1F, STX12, CIMAP1C, ADAM12, CCDC106, ZNF865, KATNAL1, SLC37A1, FCGR2C, CCDC3, SOAT2, PDGFRA, C1QTNF5, FLG, CXCL10, NUP35, RILPL2, CTAG1B, RBM24,
LCP2, GLB1L2, ATP6V1B1, RARB, OTOGL, GALNS, DEFB130B, ACOD1, WFIKKN2, IGF2, PLSCR3, RAD54B, SRFBP1, TMEM147, SMARCD1, LIN7A, PMS2, AIMP2, MAP7D3, WFDC11, TBC1D32, PAPPA, TLR7, TECTB, WDR11,
MARCKS, CPA4, AHRR, TESPA1, COCH, DENND1B, ENDOV, YY1, RTL4, FABP1, FBL, APLNR, PHB1, RAMAC, GKN1, MCM7, PENK, CXCL13, ZNF205, MSGN1, ABCA8, ZHX2, USP2, AADAT, ATP5F1C,
CS, DGUOK, UBAC2, CALCRL, WDR35, MALRD1, SLC38A9, ARFGEF3, MRPS30, RNF146, MICU3, FBXO38, MAGEB16, PLIN4, MTMR6, CCT4, ERBB2, MAGEC3, NOP58, GRM7, TBC1D23, VPS11, ENTPD6, TASOR2, VWA3A,
SPMIP1, YOD1, AARD, MTA3, BANK1, ARHGDIG, ZNF121, SMYD5, TCF7L2, TMEM212, TJP2, SRP68, ACSL5, UBXN4, PPARGC1A, ZBBX, MAGEB5, SLC9A1, TERF2IP, KARS1, RAD21, HBE1, SLC39A2, GALNTL6, GC,
HEPACAM, BCAT2, CLDN16, CXCR1, SLC67A1, SDSL, SAXO1, ACSM2B, COL2A1, PIF1, TIGAR, SAPCD2, FOXN4, NIPAL4, AANAT, PEX39, DMWD, CLTRN, HAX1, UCMA, P2RY10, WDR44, TIMM50, MYNN, AKAIN1,
INTS4, PUS1, DDX18, GINM1, PPIL4, GATA4, MITD1, MRPL30, TBXAS1, GEMIN7, ZNF296, OR8J3, F3, WSB2, AQR, CLN8, RPS6KL1, OTUD6A, OR12D3, ADAMTS13, MED19, AGBL2, TRIM68, VRK1, OR10G6,
RNF19A, KCNS2, AXDND1, SUFU, XK, COL1A2, LARP6, MIURF, COLGALT2, TSPAN13, SLC16A11, PPP1R9A, SPINK6, SNX7, TNFAIP8L2-SCNM1, LYSMD1, RORA, GCNT7, LYRM2, ARPC3, TMEM38B, VDR, AAR2, OLIG3, UFD1

Set: Nr2e1
nuclear receptor subfamily 2, group E, member 1.  (NCBI Entrez Gene Database, 7101)
Link: https://ncbi.nlm.nih.gov/gene/21907
